# negative regulation of cell aging

Organism: Homo sapiens
Source: Harmonizome dataset GO Biological Process Annotations 2015
Set type: biological process

Any process that decreases the rate, frequency, or extent of cell aging. Cell aging is the progression of the cell from its inception to the end of its lifespan. (Gene Ontology, GO_0090344)

Genes (15):
- ABL1 (ABL proto-oncogene 1, non-receptor tyrosine kinase)
- BCL2L12 (BCL2 like 12)
- BCL6 (BCL6 transcription repressor)
- CDK6 (cyclin dependent kinase 6)
- FOXM1 (forkhead box M1)
- FZR1 (fizzy and cell division cycle 20 related 1)
- MARCHF5 (membrane associated ring-CH-type finger 5)
- MIF (macrophage migration inhibitory factor)
- PTEN (phosphatase and tensin homolog)
- SIRT1 (sirtuin 1)
- TERF2 (telomeric repeat binding factor 2)
- TERT (telomerase reverse transcriptase)
- TWIST1 (twist family bHLH transcription factor 1)
- WNT1 (Wnt family member 1)
- ZKSCAN3 (zinc finger with KRAB and SCAN domains 3)

Link: http://amigo.geneontology.org/amigo/term/GO:0090344
